Gene list: glycerol catabolic process (GO:0019563)
Species: Drosophila melanogaster
Database: FlyEnrichr library GO Biological Process GeneRIF Predicted zscore
Set type: genes predicted for the term from their co-expression with genes already linked to it

Genes (75):
- Sik2 (Salt-inducible kinase 2)
- Bruce (BIR repeat containing ubiquitin-conjugating enzyme)
- mbc (myoblast city)
- jar (jaguar)
- Dif (Dorsal-related immunity factor)
- Tango1 (Transport and Golgi organization 1)
- PGRP-LC (Peptidoglycan recognition protein LC)
- wit (wishful thinking)
- Rbcn-3A (Rabconnectin-3A)
- beta-Spec (beta Spectrin)
- Arr2 (Arrestin 2)
- bchs (blue cheese)
- Dhc64C (Dynein heavy chain 64C)
- Men (Malic enzyme)
- Tps1 (Trehalose-6-phosphate synthase 1)
- nec (necrotic)
- Fbxl4 (F box and leucine-rich-repeat gene 4)
- shot (short stop)
- gzl (godzilla E3 ubiquitin protein ligase)
- Lpin (Lipin)
- bdl (borderless)
- CLIP-190 (Cytoplasmic linker protein 190)
- Atg2 (Autophagy-related 2)
- ninaE (neither inactivation nor afterpotential E)
- Als2 (Amyotrophic lateral sclerosis 2)
- Ire1 (Inositol-requiring enzyme-1)
- Culd (CUB and LDLa domain)
- modSP (modular serine protease)
- drpr (draper)
- per (period)
- cry (cryptochrome)
- stops (slow termination of phototransduction)
- htt (huntingtin)
- poe (purity of essence)
- Slik (Sterile20-like kinase)
- Nf1 (Neurofibromin 1)
- Pcyt2 (Phosphocholine cytidylyltransferase 2)
- Desat1 (Desaturase 1)
- Acsl (Acyl-CoA synthetase long-chain)
- ltl (larval translucida)
- Hnf4 (Hepatocyte nuclear factor 4)
- Idh (Isocitrate dehydrogenase)
- par-1 (par-1)
- pug (pugilist)
- Pcf11 (Pcf11 cleavage and polyadenylation factor subunit)
- LpR1 (Lipophorin receptor 1)
- ninaB (neither inactivation nor afterpotential B)
- dsb (debris buster)
- wnd (wallenda)
- trio (trio)
- Esyt2 (Extended synaptotagmin-like protein 2)
- Ncc69 (sodium chloride cotransporter 69)
- Mfe2 (peroxisomal Multifunctional enzyme type 2)
- Sap-r (Saposin-related)
- mxt (mextli)
- Wdr62 (WD repeat domain 62)
- trp (transient receptor potential)
- rhea (rhea)
- stmA (stambha A)
- Aldh (Aldehyde dehydrogenase)
- eas (easily shocked)
- ninaC (neither inactivation nor afterpotential C)
- Apoltp (Apolipoprotein lipid transfer particle)
- Usp8 (Ubiquitin specific protease 8)
- IP3K2 (Inositol 1,4,5-triphosphate kinase 2)
- Rim2 (Replication in mitochondria 2)
- Lrrk (Leucine-rich repeat kinase)
- Itpr (Inositol 1,4,5,-trisphosphate receptor)
- HDAC6 (Histone deacetylase 6)
- ACC (Acetyl-CoA carboxylase)
- Dys (Dystrophin)
- scrib (scribble)
- t (tan)
- anchor (anchor)
- Pkn (Protein kinase N)
